Organism: Rattus norvegicus
Source: Gene Ontology annotations
Aspect: biological process
Evidence codes: ISO sequence orthology

Genes annotated directly (1):
- Slc22a22 (solute carrier family 22 member 22): acts upstream of or within, ISO

GO term: sodium-independent prostaglandin transport
The directed, sodium-independent, movement of prostaglandins into, out of or within a cell, or between cells, by means of some agent such as a transporter or pore.
Identifier: GO:0071720
Parent terms: is a prostaglandin transport; is a sodium-independent icosanoid transport
